# metal resistance: normal (zinc(2+))

Organism: Saccharomyces cerevisiae S288C
Source: Saccharomyces Genome Database phenotype annotations

Genes whose perturbation gives this phenotype (1):
- PIF1 (DNA helicase PIF1): reduction of function, classical genetics, ZnCl2 (7mM) PMID:20858222

Parent terms: is a metal resistance: normal
